Organism: Mus musculus
Source: SMPDB, Enrichment Map gene sets
Note: members projected from human orthologs

Genes (1):
Aqp1

Pathway: Kidney Function - Descending Limb of the Loop of Henle
Identifier: SMP0121009
